Organism: Homo sapiens
Source: ChEA3 tissue library, osteoblast
Content: genes co-expressed with the factor in samples of this tissue

Co-expressed genes (299):
ADCY3, CYP7B1, SOCS1, CEBPB, IRAK3, ACVRL1, ADGRA2, FOXF2, CPXM2, OAF, RP11-78F17.3, SYPL2, FBLN1, PTK2B, CEBPD, GLUL, ALDH1A1, CYP19A1, S1PR2, TCIM, SOD3, TWIST2, EPHB6, CFAP126, FOXF1,
POR, ZNF519P3, DAB1, EGLN2, EDNRB, FBLN2, POM121L1P, SIM1, ADAM33, PLEKHA6, RIPOR3, F10, AC114755.3, TMT1A, SNCAIP, ADH1B, S1PR3, EEPD1, ADM, PIK3R1, SOD2, BRINP2, CLDN23, RGCC, C3,
ISL2, ANO4, SALL1, ADH1A, NDN, ZBTB16, NYNRIN, AC234582.2, POM121L7P, C1R, CIMAP1B, CLDN7, OSR2, PRIMA1, MEIS1, RASL11A, GLDN, RAB3D, CRABP1, TNIP2, PPARG, OLFM4, TBX5, BHLHE22, TBX4,
SIX5, OTULINL, SLC39A8, YPEL4, GPR153, SAA2, MAOA, CLIC6, CDC42EP4, IRS2, POM121L3P, POU2AF3, APCDD1, HSD11B1, PTPRU, LINC02572, TDRD10, CTBP1, RASL12, ROM1, POM121L9P, WEE1, GJD3, EHD3, PRR5,
WNT2, MASP1, HCG4P11, TLE1, LMTK3, C1RL, TRANK1, CHRDL1, APOD, DAPK2, SNX19P2, SLC10A6, AVIL, TYMP, ISM1, CYP27A1, C1QTNF1, CHKB-CPT1B, OSR1, CP, COL27A1, PRSS59P, RSPO3, TTTY25P, RPL36A-HNRNPH2,
AR, SHC3, COL7A1, DPT, CHRM2, AEBP1, SFRP1, RP11-44N12.4, TNFSF13B, GRK5, MTATP6P13, ACSS1, RASL11B, STRA6, PCDH8P1, RP11-1035H13.3, CDC20P1, TNFAIP2, SERINC2, CD1D, TNFSF14, SAA2-SAA4, SAA1, TPRA1, REXO1L2P,
KCNS3, CYB5A, CLUHP1, CTD-2230M5.3, DEFB129, KRTAP13-6P, MED15P4, NDUFA5P8, RP11-715L17.1, RPL7AP12, TIMM17BP1, TRIM51DP, OR7E4P, TRIM35, IL6R, NFIA, RARRES1, OBSCN, PDZK1IP1, RP1-4G17.5, GPRC5B, MARCHF10, PNMA8B, ZFP36, ITPKC,
DKK1, CFD, PKD1L2, CXCL12, CNNM1, ZNF775, STK11, CD79B, CSF1, FAM167B, IRS1, STOM, HLA-H, CYP24A1, TMEM79, SLC7A5P2, PTCH1, SULT1C2, BMF, LDB1, PISD, GRIA1, EPHX2, SECTM1, SBNO2,
IFITM2, NIPAL4, CLU, XPC, EIF4BP2, GBGT1, FRAT1, KRT38, OBSL1, TBX3, PLB1, ADRA1B, FRAS1, KCNJ2, ARID3A, PLXNC1, PGM5, KLF15, SLC26A6, SHOX2, TBKBP1, ADGRD1, SLC39A1, RGMA, THRA,
CH25H, HDAC5, GGTLC2, JAK3, MBL3P, IRX1, RP11-15E1.6, LGALS9, RARRES2, IL15RA, CTD-2545G14.7, GALNT15, RBMS1P1, C16orf86, STAT5A, OR7D4, OPRL1, AGTRAP, ALDH3B1, C1S, NYAP1, PITX1, PTK7, SHOX, STEAP2,
PRKG2, GSTM5, GRAMD1A, IL1R1, ATXN7L2, SOX12, SORBS1, HPSE2, MYLKP1, SCN1B, MGAT1, STAT5B, CFB, PSMD10P3, TMEM140, OR10Q1, HOXD12, CHST2, LY75-CD302, TRIP6, SVEP1, BCRP1, HEXD, PDK4, CHST7,
RP11-104C4.4, MAB21L1, ECE1, CD7, KCNJ8, OSBPL5, PF4V1, OR13C2, RUNX1T1, PAX3, RP3-509I19.1, RP11-54F2.1, GRIN2D, KRT8P48, PCDH8, ELF3, CCDC102A, BMP4, RGS2, ASTN1, SLC43A1, EIF4A2P3, RNF175, RGL3

Transcription factor: TWIST1 (twist family bHLH transcription factor 1)
